Organism: Homo sapiens
Source: Harmonizome dataset TargetScan Predicted Conserved microRNA Targets
Set type: microRNA
Association: target gene-microRNA associations predicted using conserved miRNA seed sequences
Measurement: association by computational motif search

Genes (892):
MS4A2, KIFBP, C8orf44-SGK3, UBXN4, EPG5, FNIP1, CD69, SYNJ1, ARRDC3, SLX4, FBXW7, STRN3, SGK3, PGAM1, SYN2, C2CD4C, TMF1, PDZD2, FAM20C, LYST, UGP2, USP28, RPL15, ALKAL2, CHST1,
CBLN4, PCOLCE2, GOLGA3, KAT2B, ERGIC2, TOB1, UBE2Z, DKK3, DSC2, C2orf69, PTAR1, COG3, TMEM229A, ZFYVE21, WWP2, LRCH1, CAMK2A, PIK3AP1, TPPP, IBTK, BSDC1, BCL11B, MINAR1, MAST4, GPR180,
SEC31B, NEFH, FAM110C, PPCS, SNX13, CCT6A, SCRG1, RHPN2, ADRB1, MIA3, CNIH1, BLTP1, WASL, TENT4A, NKX2-3, MYCBP2, BCL2L11, RNF11, ST6GAL2, ZNF287, ITGA5, PLEKHB2, TOB2, FMN2, CIC,
NECAP1, RNF141, NEFM, POLK, CNEP1R1, EDEM1, PCDH11X, TEX2, SH3D19, DSTYK, PCDH11Y, IDH1, PTGER4, JPH2, FAM135A, GLRA1, NEFL, ZC2HC1A, SNN, MCOLN2, TEF, RGS17, SLC30A7, ATXN3, SLC4A10,
ADAMTSL1, ADAMTSL3, PER2, APPL1, KLF4, BCL11A, RGS3, DOCK9, NSF, SRPRA, BAZ2B, MAP1B, GRAMD2B, TAGAP, DUS2, CHRM5, ANKRD44, SLC12A5, SNAPC1, MPP1, DUSP10, P3H3, ATP7A, NOX4, ITPR1,
REST, USP45, TCF21, ITPRID2, ATP8B1, EVI5, MAN2A1, PPP1R37, DCAF6, PTPRO, TGIF1, REXO1, SLC7A11, JMY, DSCAML1, DUSP5, TMEM143, MMD, CACNA1I, FMR1, SELENOT, ESRP1, DNAJB12, ADCY3, UBE2W,
SLC25A32, ADAM19, KLF2, ITGAV, CDC27, RAD21, ATP2A2, MAP2K4, PLEKHG3, COL1A2, NCKAP5, GOLGA4, OTUD3, GRAMD1B, NLK, PTEN, LATS2, HERPUD2, MTMR9, ELOVL6, TNPO1, MARCHF4, B3GALT2, SPRYD4, TACC2,
ZFC3H1, MYO1B, GOLGA1, DNAJB9, GRHL1, SPOCK2, NPHP3, SLC24A3, DYNLT3, SOX4, LAMP2, BCAT2, DENND4B, FZD10, PDE10A, BMPR2, RNF38, PCMTD1, CCNC, DMXL1, LMBR1L, GLYR1, PKDCC, PPP1R12C, ITGA6,
RIC1, TSC1, GFPT2, IKZF4, XPNPEP3, SMAD7, DNAJC27, ARHGEF10, CBFA2T3, SUN1, GATA2, RAB23, CSMD3, RNF44, TEAD1, CCNJL, GRIA1, CHCHD10, SLC9A1, NPTN, JOSD1, PRDM13, CPEB4, UQCRB, FAM133B,
AURKA, GDF11, KBTBD8, CPEB3, ARID1B, PALLD, ATRX, ATP6V1B2, ACOX1, TAFA1, SESN3, RNF180, CLDN11, AP1AR, CDKN1C, TMEM255A, S1PR1, PITPNC1, TRIO, HIVEP1, RIMS2, HAND2, SCAF11, IQGAP2, PPP1R12A,
ARMC1, KSR2, HCN2, HAS2, CEP41, CDK5R1, NSMAF, SLC32A1, PHLPP2, PAX9, GID4, ELOA, DPP10, MYLIP, EFR3A, ARHGEF17, RAP1B, PDS5B, TPM4, PHTF2, TWF1, SHOX, SOSTDC1, RNF4, BTG2,
C6orf62, ROBO2, NOVA1, CUX1, ASPH, REV3L, WRNIP1, SLC17A6, PAX3, ZNF512B, LHFPL2, XYLT2, KIF1B, CASD1, NKX2-4, BAHCC1, CRACD, FXR1, FHIP2A, ANP32E, NSMF, SLC37A3, RBM47, MORC3, EOMES,
HIPK3, FRY, PSMD14, AFF3, FOXN2, ACTC1, CDCA7L, SLC39A6, GIT2, LMTK1, TRAF3, OAZ3, ZCCHC2, AFF1, FAM110B, RRN3, GALNT7, CCNE2, DDX3Y, WDFY3, TMEM87A, TBC1D8, GATA6, C5orf24, PPM1H,
KLHL14, RBPMS2, MIER3, PIKFYVE, PRKAR1B, ELOVL4, FNDC3B, ITM2B, SMAD6, DDHD2, NFIA, KLHL29, SYNDIG1, NR4A3, FAR1, ROBO1, DAB2IP, SLC2A3, KIF5B, LMO2, DOCK5, BSN, PTPRK, ASTN1, G3BP2,
C5orf63, HNF1B, CELF2, TWIST1, ARHGAP29, CCSER2, SERTAD3, LURAP1L, CHMP7, TFAP2E, CRTAM, PPP1R3D, NRK, MAP10, TULP4, ADAM10, VPS54, MFHAS1, NFATC2IP, NUP43, DBT, NF2, FCHO2, TENT4B, CSMD1,
CHST7, TAF1, DNAJC30, NRF1, CHRM2, KMT5B, ATG14, CNNM4, RFX1, STARD13, STK39, USP44, C11orf24, MSRB3, JAKMIP1, PLEKHA1, SUDS3, CPEB2, ZEB2, CD2AP, ZNF469, ELFN2, SETD5, PCYT1B, EPB41L4A,
CCDC6, CALN1, KCNC4, PIP5K1C, LRRC8B, SLC16A6, ABI3BP, PDXDC1, PTPRJ, NOTCH1, HERC3, GAP43, GPR158, FAM81A, PLPP3, C21orf91, RAB8B, E2F3, NINL, NSG1, HAS3, FNIP2, ANKRD13C, DMP1, ADM,
DACT1, KLF6, RANBP9, ZNF385D, RGL1, FOSL2, IRS2, CREB1, ZBTB18, NPNT, HEG1, AHCYL1, DDIT4, ADAM23, NFIB, MTHFD2, FNBP4, NPC1, HOXB8, OTUD4, SLC24A4, CFAP263, ABHD13, NECTIN1, GRIA3,
SIK1, SLC9A2, ING2, ANK3, FKBP1A, ASB7, GPR137C, ADO, MTDH, TAF15, CTTNBP2, RECK, LRRC4, ITPRIPL2, ANKIB1, CDC42BPA, ANO4, SGK1, ANO8, PTPN14, FBXO32, MACIR, ADGRB3, GNS, INSL5,
PFKFB4, PPP1R9A, PRDM16, LONRF3, TNRC6B, PIK3R3, TBC1D12, N4BP2, GPM6A, TMED5, SRSF3, ABL2, TP63, HYCC2, FOXP2, RBBP6, PHF3, HERC2, INSIG1, SMURF1, FBN1, STX17, PMEPA1, FOXP4, RAG1,
RPS6KA4, PITPNM2, TPBGL, HOXC4, NFYC, SEMA3A, ATP2B4, MAP3K20, AIFM2, UBASH3B, ZNF654, SOCS6, DESI1, BACH1, GPR173, GCLM, FSTL1, TMEM50B, CDC42, DCC, HAND1, JADE1, SDC2, DTX2, SEL1L3,
EN2, FOXN3, SLC12A2, HOXD10, BLTP3A, SSBP3, FBN2, SORL1, GLCE, ANGPTL2, ZDHHC5, LDLRAD4, CCDC186, MAFK, EGR2, PCDH9, CHD9, SFMBT2, FHIP1B, JADE2, RBM27, PAXBP1, IMPA2, DIRAS1, DOK5,
DDX3X, CACNA1H, PTPRD, COL5A1, USF2, CDK16, RYR3, AAK1, RRBP1, EPS8, GNPDA2, ACAN, SLC6A1, ST3GAL2, AXL, RNF157, LRRC20, PCDH10, CILK1, EPC2, TMCC1, RNF10, VPS4B, PLEKHM1, GPRC5A,
WDR37, TRAM2, VCL, MARK1, FARP1, CEBPA, ZFPM2, MBD2, LCOR, ZBTB40, ADAMTS9, ATOX1, NEO1, ZNF532, ABCG4, STYX, WDR81, TOP1, SRPK2, EIF4G2, HECW1, UVRAG, PAIP1, SBNO1, PTF1A,
INSYN2A, TPCN1, PRKAR2B, SPHK2, FBXO28, RBFOX2, TCF4, ZNF521, ATXN10, NIPBL, ATP11A, GRAMD4, XPR1, DCLK2, RFX7, FHL3, CLIP4, CLEC16A, GIGYF2, KLF3, ZBTB46, ERBIN, FBXL17, MYO5A, SCUBE3,
WNT5A, ZNF385B, CASKIN1, BMP7, LIMCH1, NETO1, RBFOX1, SERTAD2, ARF1, MBOAT2, DCP2, DLG5, ZBTB34, GRM2, NEURL1B, MEF2D, GPR85, PANK3, PDE8A, PDCD6IP, SORCS3, FLJ22184, AFF4, SLC45A3, PEX3,
TRAK2, KCNK10, BICRAL, CHGA, ARRDC4, FOXG1, AGO3, OSER1, RSBN1, ARID5B, PITPNA, SOX11, MAP3K2, PALM2AKAP2, SNAP91, PDS5A, AZIN1, VWA5B2, PARP8, XRN1, QSER1, STRN, AFAP1, H3-3B, KCNJ3,
SPTBN4, CNR1, MOSMO, DPYD, TFDP2, PAQR7, WWC1, RAP1A, DUSP1, MTF2, NHERF2, GPATCH8, GAN, MAP3K13, SIM2, FRYL, LRRFIP2, PIP4K2C, CPNE8, CEND1, KCNK3, HERC4, COPS2, ADAM15, HIPK1,
FGB, SNX30, ULK1, KALRN, TMEM184B, RNF166, CASK, HOXC8, AGFG2, DCP1A, ADGRA2, NKPD1, FAM76B, TMEM200B, LBX1, RAB14, UBE2G1, CNOT2, TBL1XR1, RBL2, PEAK1, ZFHX3, KLHDC10, SAR1B, KCND2,
PCDH7, NEGR1, CXXC5, SESTD1, ARPP19, GRIA4, CEP350, SOBP, SETD1B, NAV3, TBX3, CPLX1, DCAF10, HDLBP, SIRPA, SYT1, PRDM15, CTNNBIP1, MRTFB, MMP16, RASSF3, DENND1B, DNAAF9, MBNL3, SETD7,
NCOA1, TTC28, IL6ST, NACC2, KLHL31, CPEB1, AGGF1, KIAA1549L, GIPC1, TFAP2A, NCOA3, ARK2N, MRPS25, STAG2, IKZF1, EFR3B, EXOC5, TMC7, MED29, NUFIP2, LPP, TMCC3, SNAI1, CDC42EP2, PRPF40A,
ZDHHC21, HAPLN1, MYH9, HNRNPU, SLC25A36, TGFB2, RIMBP2, SERINC5, ARFGEF2, RUNX1T1, TTPAL, DYRK2, PLEKHA6, MGLL, CREB3L2, CUL3, ATXN1, TBC1D30, PCGF3, TTC14, TOR1AIP2, EDNRB, MAP4K2, NEDD4L, DCAF8,
EPHA8, NFYB, JARID2, NFAT5, STIM2, SEC24C, ERC2, AQP2, GATAD2B, FRS2, PPARGC1B, KLHL15, HSPE1-MOB4, MOB4, DLGAP2, COL19A1, AGAP1, KLHL18, TIA1, BAZ2A, CALM3, SH3PXD2A, SEMA6D, MYT1L, TECPR2,
LIN54, GPC6, PRKAB2, IKZF2, CFL2, DENND4C, KCNH1, NAA15, NF1, OXSR1, ZFHX4, DAG1, SATB2, SMARCA5, TTC9, KIF3B, CADM2, NFIX, ZNHIT6, CACNA1C, CDK6, KCNN3, RORA, PRRC2B, MTF1,
RAB3B, ELK4, DCX, FAM117B, FBXO33, SKI, NUDCD3, NUCKS1, ZNF148, HMGA2, LRATD1, CXADR, ZDHHC3, ATXN1L, NAA50, SBK1, KLF12, CAMKK2, SP1, STXBP5L, CPLX2, NOL4L, CSRNP3, ATXN7, LUZP1,
ZNF652, MITF, PDE4D, KCNA1, RASSF2, QKI, MDGA1, SYT2, KLHL3, ALPK3, PRKCE, C11orf87, CCDC71L, GRIP2, SDC3, LIN28A, GXYLT1

Gene list: hsa-miR-32
microRNA 32. microRNAs (miRNAs) are short (20-24 nt) non-coding RNAs that are involved in post-transcriptional regulation of gene expression in multicellular organisms by affecting both the stability and translation of mRNAs. miRNAs are transcribed by RNA polymerase II as part of capped and polyadenylated primary transcripts (pri-miRNAs) that can be either protein-coding or non-coding. The primary transcript is cleaved by the Drosha ribonuclease III enzyme to produce an approximately 70-nt stem-loop precursor miRNA (pre-miRNA), which is further cleaved by the cytoplasmic Dicer ribonuclease to generate the mature miRNA and antisense miRNA star (miRNA*) products. The mature miRNA is incorporated into a RNA-induced silencing complex (RISC), which recognizes target mRNAs through imperfect base pairing with the miRNA and most commonly results in translational inhibition or destabilization of the target mRNA. The RefSeq represents the predicted microRNA stem-loop. [provided by RefSeq, Sep 2009] (NCBI Entrez Gene Database, 407036)
Link: http://www.targetscan.org/cgi-bin/targetscan/vert_70/targetscan.cgi?mirg=hsa-miR-32
